# Lymphoma gastric non Hodgkins type

Organism: Homo sapiens
Source: Enrichr library Rare Diseases AutoRIF Gene Lists
Set type: genes associated with a disease
Resource: https://amp.pharm.mssm.edu/geneshot/

Genes (30):
CD79A PPL CPM INSC BCL2 TG GPI PCNA CCND1 CD79B MALT1 NODAL PAM MKI67 BLM ERCC2 CHIA BCL10 ADA FOXP3 HP CD4 ZAN GPT RHO
CD5 EFS REN NOD2 ICAM3
